cellular response to phosphate starvation
Saccharomyces cerevisiae S288C, Gene Ontology annotations

Any process that results in a change in state or activity of a cell (in terms of movement, secretion, enzyme production, gene expression, etc.) as a result of deprivation of phosphate.

Identifier: GO:0016036
Parent terms: is a cellular response to starvation
Aspect: biological process
Evidence codes: IDA direct assay; IGI genetic interaction; IMP mutant phenotype

Genes annotated directly (7):
- NPP1 (nucleotide diphosphatase/phosphodiesterase NPP1): involved in, IMP PMID:16278456
- OPI1 (transcriptional regulator OPI1): involved in, IDA PMID:27743455
- PHM8 (bifunctional nucleotidase/lysophosphatidic acid phosphatase): involved in, IMP PMID:18234677
- PHO4 (phosphate-sensing transcription factor PHO4): involved in, IDA PMID:10320381; IMP PMID:10320381; IMP PMID:2183025; IMP PMID:3139496; 2 more
- PHO5 (acid phosphatase PHO5): involved in, IMP PMID:16278456
- PHO81 (Pho81p): involved in, IMP PMID:7939631
- PPN2 (putative serine/threonine-protein phosphatase): involved in, IGI with PPN1 PMID:28302909
